# lipoate synthase activity

Organism: Arabidopsis thaliana
Source: Gene Ontology annotations
Aspect: molecular function
Evidence codes: EXP inferred from experiment; IBA biological aspect of ancestor; IEA electronic annotation

Catalysis of the reaction: [[Fe-S] cluster scaffold protein carrying a second [4Fe-4S]2+ cluster] + N(6)-octanoyl-L-lysyl-[protein] + 2 oxidized [2Fe-2S]-[ferredoxin] + 2 S-adenosyl-L-methionine + 4 H+ = [[Fe-S] cluster scaffold protein] + N(6)-[(R)-dihydrolipoyl]-L-lysyl-[protein] + 4 Fe3+ + 2 hydrogen sulfide + 2 5'-deoxyadenosine + 2 L-methionine + 2 reduced [2Fe-2S]-[ferredoxin].

Genes annotated directly (2):
- AT5G08415 (Radical SAM superfamily protein): enables, EXP PMID:12062419; IEA; IBA
- LIP1: enables, EXP PMID:24872381; EXP PMID:9808738; IEA; IBA

Identifier: GO:0016992
Synonyms: lipoic acid synthase
Parent terms: is a sulfurtransferase activity
